Organism: Gallus gallus
Source: Gene Ontology annotations
Aspect: biological process
Evidence codes: IBA biological aspect of ancestor; IEA electronic annotation

Genes annotated directly (1):
- BEND6 (BEN domain containing 6): involved in, IEA; IBA

Genes annotated directly: involved in, IEA (11):
- ARRDC1 (arrestin domain containing 1)
- CBFA2T2 (CBFA2/RUNX1 partner transcriptional co-repressor 2)
- CCNC (cyclin C)
- CDK3 (cyclin dependent kinase 3)
- CHAC1 (ChaC glutathione specific gamma-glutamylcyclotransferase 1)
- DLK2 (delta like non-canonical Notch ligand 2)
- HEY1 (hes related family bHLH transcription factor with YRPW motif 1)
- LFNG (LFNG O-fucosylpeptide 3-beta-N-acetylglucosaminyltransferase)
- LOC107051449 (beta-arrestin-1)
- NEURL1 (neuralized E3 ubiquitin protein ligase 1)
- TSPAN15 (tetraspanin 15)

Genes annotated directly: involved in, IBA; IEA (4):
HIF1AN, TCIM, DLL4, DLK1

GO term: negative regulation of Notch signaling pathway
Any process that stops, prevents, or reduces the frequency, rate or extent of the Notch signaling pathway.
Identifier: GO:0045746
Synonyms: down regulation of Notch signaling pathway; down-regulation of Notch signaling pathway; downregulation of Notch signaling pathway; negative regulation of N signaling pathway; negative regulation of N signalling pathway; negative regulation of Notch signalling pathway
Parent terms: is a regulation of Notch signaling pathway; is a negative regulation of signal transduction
Regulates: negatively regulates Notch signaling pathway
